# REEP2

Organism: Homo sapiens
Source: miEAA, miRTarBase mature

microRNAs (19):
hsa-miR-1207-3p, hsa-miR-196a-5p, hsa-miR-2861, hsa-miR-3127-3p, hsa-miR-3180-5p, hsa-miR-3667-3p, hsa-miR-423-3p, hsa-miR-520a-5p, hsa-miR-525-5p, hsa-miR-627-3p, hsa-miR-6734-3p, hsa-miR-6756-3p, hsa-miR-6769a-3p, hsa-miR-6780a-3p, hsa-miR-6791-3p, hsa-miR-6829-3p, hsa-miR-6881-3p, hsa-miR-7111-3p, hsa-miR-877-3p
